# achondrogenesis type IA

Organism: Homo sapiens
Source: Alliance of Genome Resources disease annotations
Evidence codes: IAGP association of genotype and phenotype; IEA electronic annotation

An achondrogenesis that results in abnormal ossification of the located in vertebral column or located in spine.

Associated genes (1):
- TRIP11 (thyroid hormone receptor interactor 11): implicated via orthology, IEA based on Trip11 (Mmu) | implicated, IAGP

Identifier: DOID:0080054
Synonyms: ACG1A; achondrogenesis, Houston-Harris type; achondrogenesis type 1A; Houston-Harris achondrogenesis
Parent terms: is a autosomal recessive disease; is a spinal disease; is a achondrogenesis; is a achondroplasia
